spastic paraplegia 90A, autosomal dominant
Homo sapiens, GenCC gene-disease validity submissions

Identifier: MONDO:0957308

Genes (1):
- SPTSSA (serine palmitoyltransferase small subunit A): strong (autosomal dominant, Labcorp Genetics (formerly Invitae)) PMID:36718090; moderate (autosomal dominant, PanelApp Australia) PMID:36718090; moderate (autosomal dominant, G2P) PMID:36718090; limited (autosomal recessive, G2P) PMID:36718090
